NFIB (nuclear factor I B)
Homo sapiens, ChEA3 tissue library, lymphatic

Content: genes co-expressed with the factor in samples of this tissue

Co-expressed genes (300):
MPDZ, SH3BGRL2, LRCH2, ANKRD50, TFPI, TLL1, PTGFRN, PPFIBP1, NALCN, SHE, RNF152, ZNF521, CNTNAP3, SMAD9, RBM17P2, LAMA4, ELAPOR2, MYH10, YES1, THSD7A, DOCK9, SEMA3A, LRRC1, EPHB4, NECTIN3,
FAT4, PIEZO2, TXNDC5, LRP6, ST6GALNAC3, SOCS6, CTDSPL, GALNT18, PHACTR2, MID1, TEK, KLHL4, KCTD12, ARHGAP29, PLSCR4, PKHD1L1, GNG12, TSPAN12, CNTNAP3B, IL6ST, ZFYVE9, NXN, GCOM1, ACVRL1, CNN3,
GJA1, UACA, FZD9, CYP2AC1P, ARHGEF12, FZD4, ALDH1A1, PROX1, MMRN1, COL4A1, BMP6, SPTBN1, CADPS2, PRXL2A, MOV10L1, TAL1, DOCK1, PREX2, AFAP1L1, KBTBD11, HEY1, AC073109.2, RP11-419L20.2, GNAT3, GNG11,
P4HA3, THBS1, CYP51A1P3, ANO2, EFNA5, FLT4, MID2, TMOD2, GNS, PTPN14, TMEFF1, FLRT2, USP13, NCKAP1, KCNIP1, FKBP9, DPY19L1, TIE1, NOX4, ARHGAP21, CTNNA1, ITGB3, JAG1, CDC42BPA, FZD6,
RPL12P24, TNFRSF11A, ID1, CTNNB1, BTBD3, JCAD, CRIM1, LIMS3, TJP1, RP11-365D23.4, PAFAH1B2, SH3TC2, TCF4, CDH13, SPHK1, ZFHX4, WWTR1, PGAP4, NRP2, ANGPT2, AC112198.1, BMPR2, CTNND1, LYPD6, RUNX1T1,
GIMAP8, SULT1C4, ZNF697, BMX, SLC9D1, PECAM1, RP5-972B16.2, TBC1D8, PDE8A, FAM174B, LDB2, CYP26C1, SEC23A, UNGP3, PAWR, RNF148, TRPC6, CH17-296N19.1, ATL3, APP, NALF1, RELN, RPS6KA2, EXOC6, VWF,
CDKN1C, AGPS, SCN5A, AC003080.4, CRK, RNF217, PALD1, TM4SF18, SMAD6, ATP9A, STON2, PTK2, PLS3, B3GLCT, FAM171B, TIPE3, ATF6, TFF3, CRISP2, ZNF704, GCNT2, RP11-382A20.3, SH3D19, NHSL1, PTCHD4,
COL4A2, CCDC149, SNRPBP1, PURG, TM4SF1, RP11-21G15.1, RP11-745A24.1, BACE2, AFDN, MYO1D, CNTNAP3P2, HOXD9, THSD1, MRC1, RBM17P3, LIMS1, FAM114A1, CDH5, CARD6, TMX2P1, ANXA2, EXOC6B, DOCK4, SLC5A4, MAGI1,
LAMC1, KDR, DLL4, SLC2A12, GCNT2P1, PARD6G, EDNRB, RBFOX2, HSD3BP5, ARRB1, VSIG10, RBMS2, NRG3, LAYN, CALCRL, NHSL2, ARHGEF28, HOXD10, TANC1, GAPDHP33, NUAK1, CYFIP1, CCDC71L, CARD10, STARD8,
USP31, RP11-430H12.2, LAMB2, SMYD2, ITGA2, KLHL3, RNF133, GFRA1, PPP4R1, MYZAP, FGD5, HSPD1P16, CFAP58, PDP1, RP11-1060J15.5, GJD3, AKR1E2, TMTC3, ROCK2, CGNL1, PTPRE, RELL1, LRP5, RYK, RASAL2,
PCDHGB7, CLEC14A, CAMSAP2, MYO1C, ZC3H12C, PDIA5, ZYG11B, PCDHGB4, CABLES1, S100A16, GALNT1, WWC2, AK5, ATP5PDP3, HECTD1, MYCT1, NID1, BCAT1, RP11-560O20.1, RP11-179D22.1, YY1P1, AFAP1, RP11-162P23.2, SASH1, RP11-299L17.1,
EFEMP1, PTPRK, TSPAN9, ARMCX1, NDRG4, EMCN, RASSF8, GPR161, PCDHGB5, KIF1C, AKAP12, CPD, DYRK3, RP11-9G10.1, CAVIN2, RIN2, EFNB2, ARL5A, TNPO1, YPEL2, PDLIM5, SLK, RP11-861L17.2, HDLBP, PLA2R1
